Organism: Homo sapiens
Source: CellMarker 2.0
Tissue: Superior frontal gyrus
Condition: normal

Marker genes (1):
- MBP (myelin basic protein): experiment (PMID 33432193)

Cell type: Oligodendrocyte, Superior frontal gyrus
Cell Ontology: CL:0000128
Papers: Molecular characterization of selectively vulnerable neurons in Alzheimer's disease. Nature neuroscience 2021 (PMID 33432193)
